Mohr-Tranebjaerg syndrome
Homo sapiens, Enrichr library Rare Diseases AutoRIF Gene Lists

Set type: genes associated with a disease
Resource: https://amp.pharm.mssm.edu/geneshot/

Genes (22):
- TIMM8B (translocase of inner mitochondrial membrane 8 homolog B)
- SERAC1 (serine active site containing 1)
- CA2 (carbonic anhydrase 2)
- SLC25A12 (solute carrier family 25 member 12)
- TIMM23 (translocase of inner mitochondrial membrane 23)
- CHM (CHM Rab escort protein)
- TAF7 (TATA-box binding protein associated factor 7)
- OPA1 (OPA1 mitochondrial dynamin like GTPase)
- FITM2 (fat storage inducing transmembrane protein 2)
- POU3F4 (POU class 3 homeobox 4)
- THAP1 (THAP domain containing 1)
- OPA3 (outer mitochondrial membrane lipid metabolism regulator OPA3)
- GPI (glucose-6-phosphate isomerase)
- TAF7L (TATA-box binding protein associated factor 7 like)
- TYR (tyrosinase)
- TIMM8A (translocase of inner mitochondrial membrane 8A)
- SDHD (succinate dehydrogenase complex subunit D)
- BTK (Bruton tyrosine kinase)
- DCAF17 (DDB1 and CUL4 associated factor 17)
- FITM1 (fat storage inducing transmembrane protein 1)
- TIMM13 (translocase of inner mitochondrial membrane 13)
- DRP2 (dystrophin related protein 2)
